PPM1H (Homo sapiens): relations recorded in curated interaction databases

PPM1H interacts with ACACA (IntAct) [PMID 31663853]; ACACB (IntAct) [PMID 31663853]; ACBD3 (IntAct) [PMID 23572552]; AGAP1 (IntAct/BioGRID) [PMID 27173435]; AKT1 (BioGRID) [PMID 34941261]; ANKRD34A (IntAct/BioGRID) [PMID 27173435]; AP2A1 (BioGRID) [PMID 35831314]; AP2M1 (BioGRID) [PMID 35831314]; ARHGAP1 (IntAct/BioGRID) [PMID 27880917]; ARRB1 (BioGRID) [PMID 35831314]; BLM (IntAct/BioGRID) [PMID 27880917]; BTD (BioGRID) [PMID 35831314]; CAMSAP2 (IntAct/BioGRID) [PMID 27173435]; CBY1 (IntAct/BioGRID) [PMID 27173435]; CD2AP (BioGRID) [PMID 35831314]; CDC25B (IntAct/BioGRID) [PMID 27173435]; CDC25C (IntAct/BioGRID) [PMID 27173435]; CDK16 (IntAct/BioGRID) [PMID 27173435]; CEP63 (IntAct) [PMID 35709258]; CGN (IntAct/BioGRID) [PMID 27173435]; CPD (IntAct/BioGRID) [PMID 27880917]; CUL5 (BioGRID) [PMID 35831314]; DCLK1 (IntAct/BioGRID) [PMID 27173435]; DENND1A (IntAct/BioGRID) [PMID 27173435]; DENND4A (IntAct/BioGRID) [PMID 27173435].
PPM1H interacts with DENND4C (IntAct/BioGRID) [PMID 27173435]; DEPDC1B (IntAct/BioGRID) [PMID 27173435]; DPYSL2 (BioGRID) [PMID 35831314]; EIF3D (IntAct) [PMID 31663853]; EIF4E2 (IntAct/BioGRID) [PMID 27173435]; EPRS1 (BioGRID) [PMID 35831314]; FAM110A (IntAct/BioGRID) [PMID 27173435]; FAM110B (IntAct/BioGRID) [PMID 27173435]; FAM53C (IntAct/BioGRID) [PMID 27173435]; FAM91A1 (IntAct/BioGRID) [PMID 27880917]; G6PD (BioGRID) [PMID 35831314]; GAB2 (IntAct/BioGRID) [PMID 27173435]; GARS1 (BioGRID) [PMID 35831314]; GIGYF1 (IntAct/BioGRID) [PMID 27173435]; GIGYF2 (IntAct/BioGRID) [PMID 27173435]; GOLGA4 (IntAct/BioGRID) [PMID 27880917]; H2BC14 (IntAct) [PMID 31663853]; H4C1 (IntAct) [PMID 31663853]; H4C11 (IntAct) [PMID 31663853]; H4C12 (IntAct) [PMID 31663853]; H4C13 (IntAct) [PMID 31663853]; H4C14 (IntAct) [PMID 31663853]; H4C15 (IntAct) [PMID 31663853]; H4C16 (IntAct) [PMID 31663853]; H4C2 (IntAct) [PMID 31663853].
PPM1H interacts with H4C3 (IntAct) [PMID 31663853]; H4C4 (IntAct) [PMID 31663853]; H4C5 (IntAct) [PMID 31663853]; H4C6 (IntAct) [PMID 31663853]; H4C8 (IntAct) [PMID 31663853]; H4C9 (IntAct) [PMID 31663853]; HDAC2 (BioGRID) [PMID 30737378]; HDAC4 (IntAct/BioGRID) [PMID 27173435]; HDAC7 (IntAct/BioGRID) [PMID 27173435]; HNRNPL (BioGRID) [PMID 28611215]; IGF2R (IntAct/BioGRID) [PMID 27880917]; INPP4B (BioGRID) [PMID 35831314]; INPP5E (IntAct/BioGRID) [PMID 27173435]; ITGB1 (IntAct/BioGRID) [PMID 27880917]; KCTD3 (IntAct/BioGRID) [PMID 27173435]; KIF13B (IntAct/BioGRID) [PMID 27173435]; KIF1C (IntAct/BioGRID) [PMID 27173435]; KSR1 (IntAct/BioGRID) [PMID 27173435]; LARP1 (IntAct/BioGRID) [PMID 27173435]; LIMA1 (IntAct/BioGRID) [PMID 27173435]; LMAN1 (IntAct/BioGRID) [PMID 27880917]; LNPEP (IntAct/BioGRID) [PMID 27880917]; LPIN3 (IntAct/BioGRID) [PMID 27173435]; LRFN1 (IntAct/BioGRID) [PMID 27173435]; LRPAP1 (BioGRID) [PMID 35831314].
PPM1H interacts with LRRK2 (IntAct) [PMID 31663853]; MAGI1 (IntAct/BioGRID) [PMID 27173435]; MAP3K21 (IntAct/BioGRID) [PMID 27173435]; MAPKAP1 (IntAct/BioGRID) [PMID 27173435]; MAST3 (IntAct/BioGRID) [PMID 27173435]; MAT2B (BioGRID) [PMID 35831314]; MELK (IntAct/BioGRID) [PMID 27173435]; MIOS (IntAct/BioGRID) [PMID 27880917]; MOV10 (BioGRID) [PMID 22658674]; MSH2 (BioGRID) [PMID 35831314]; NADK (IntAct/BioGRID) [PMID 27173435]; NAV1 (IntAct/BioGRID) [PMID 27173435]; NF1 (IntAct/BioGRID) [PMID 27173435]; NUDC (BioGRID) [PMID 35831314]; NXF1 (BioGRID) [PMID 22658674]; OSBPL6 (IntAct/BioGRID) [PMID 27173435]; PGRMC2 (IntAct/BioGRID) [PMID 27880917]; PHLDB2 (IntAct/BioGRID) [PMID 27173435]; PLEKHA5 (IntAct/BioGRID) [PMID 27173435]; PLEKHA7 (IntAct/BioGRID) [PMID 27173435]; PPM1J (IntAct/BioGRID) [PMID 27880917, 31663853, 33961781]; PTPN13 (IntAct/BioGRID) [PMID 27173435]; PTPN14 (IntAct/BioGRID) [PMID 27173435]; RAB10 (IntAct) [PMID 31663853]; RAB11FIP2 (IntAct/BioGRID) [PMID 27173435].
PPM1H interacts with RAB13 (IntAct) [PMID 31663853]; RAB1A (IntAct) [PMID 31663853]; RAB1B (IntAct) [PMID 31663853]; RAB29 (IntAct) [PMID 31663853]; RAB35 (IntAct) [PMID 31663853]; RAB5A (IntAct) [PMID 31663853]; RAB5B (IntAct) [PMID 31663853]; RAB5C (IntAct) [PMID 31663853]; RAB7A (IntAct) [PMID 31663853]; RAB8A (IntAct) [PMID 31663853]; RAB8B (IntAct) [PMID 31663853]; RALGPS2 (IntAct/BioGRID) [PMID 27173435]; RASAL2 (IntAct/BioGRID) [PMID 27173435]; RPTOR (IntAct/BioGRID) [PMID 27173435]; RTKN (IntAct/BioGRID) [PMID 27173435]; SCAMP1 (IntAct/BioGRID) [PMID 27880917]; SH3PXD2A (IntAct/BioGRID) [PMID 27173435]; SH3RF3 (IntAct/BioGRID) [PMID 27173435]; SIPA1L1 (IntAct/BioGRID) [PMID 27173435]; SLC12A4 (IntAct/BioGRID) [PMID 27880917]; SLC6A15 (IntAct/BioGRID) [PMID 27880917]; SRGAP2 (IntAct/BioGRID) [PMID 27173435]; SRSF12 (IntAct/BioGRID) [PMID 27173435]; STARD13 (IntAct/BioGRID) [PMID 27173435]; STAT1 (BioGRID) [PMID 35831314].
PPM1H interacts with STX16 (IntAct/BioGRID) [PMID 27880917]; SYDE1 (IntAct/BioGRID) [PMID 27173435]; TANC2 (IntAct/BioGRID) [PMID 27173435]; TBC1D25 (IntAct/BioGRID) [PMID 27173435]; TESK2 (IntAct/BioGRID) [PMID 27173435]; TIAM1 (IntAct/BioGRID) [PMID 27173435]; TMF1 (IntAct/BioGRID) [PMID 27880917]; TPD52 (IntAct/BioGRID) [PMID 27880917]; TPD52L2 (IntAct/BioGRID) [PMID 27880917]; TRIM67 (BioGRID) [PMID 36215168]; TSC1 (IntAct/BioGRID) [PMID 27880917]; UBA1 (BioGRID) [PMID 35831314]; USP21 (IntAct/BioGRID) [PMID 27173435]; VAMP2 (IntAct/BioGRID) [PMID 27880917]; VAMP3 (IntAct/BioGRID) [PMID 27880917]; VIRMA (BioGRID) [PMID 29507755]; WDR11 (IntAct/BioGRID) [PMID 27880917]; YWHAB (IntAct/BioGRID) [PMID 24255178, 27880917, 36931259]; YWHAE (IntAct/BioGRID) [PMID 27880917, 35271311]; YWHAG (IntAct/BioGRID) [PMID 27880917, 28514442, 33961781, 36931259]; YWHAH (IntAct/BioGRID) [PMID 27880917, 28514442, 33961781, 36931259]; YWHAQ (IntAct/BioGRID) [PMID 27880917, 36931259]; YWHAZ (IntAct/BioGRID) [PMID 27880917, 35271311]; ZBTB21 (IntAct/BioGRID) [PMID 27173435]; ZNF492 (BioGRID) [PMID 33961781].
PPM1H interacts with ZNF638 (IntAct/BioGRID) [PMID 27173435]; ZNF641 (BioGRID) [PMID 33961781]; ZRANB1 (BioGRID) [PMID 35944360].